Organism: Homo sapiens
Source: GenCC gene-disease validity submissions

Genes (1):
- F8 (coagulation factor VIII): supportive (x-linked, Orphanet) PMID:19302446 PMID:20301578

Disease: symptomatic form of hemophilia A in female carriers
Identifier: MONDO:0015787
